Organism: Gallus gallus
Source: Gene Ontology annotations
Aspect: biological process
Evidence codes: IEA electronic annotation

Genes annotated directly (1):
- HEXB (hexosaminidase subunit beta): involved in, IEA

GO term: astrocyte cell migration
The orderly movement of an astrocyte, a class of large neuroglial (macroglial) cells in the central nervous system, the largest and most numerous neuroglial cells in the brain and spinal cord.
Identifier: GO:0043615
Synonyms: astrocyte migration; astrocytic glial cell migration
Parent terms: is a glial cell migration
